Organism: Homo sapiens
Source: Blood transcription modules (Li and others, 2014)

Genes (48):
ADGRE5 ADGRG5 ADRB2 ATP8B4 ATP9A CX3CR1 DLL1 ELOVL6 ENPP5 FASLG GPR82 HAVCR2 IL12RB2 IL18R1 IL18RAP IL2RB KIR2DL1 KIR2DL2 KIR2DL3 KIR2DL5A KIR2DS1 KIR2DS2 KIR2DS3 KIR2DS4 KIR2DS5
KIR3DL1 KIR3DL3 KIT KLRC3 KLRF1 KLRK1 NCAM1 NCR1 PDGFRB PLAAT4 PTGDR PTGER2 PVRIG S1PR5 SLAMF7 SLC7A5 SLCO4C1 SYNGR3 TGFBR3 TIE1 TMEM64 TNFSF11 TNFSF14

Module: NK cell surface signature (S1)
